microRNA set: ventricular cardiac muscle cell differentiation (GO:0055012)
Species: Homo sapiens
Database: miEAA, GO Annotations indirect mature

microRNAs (19):
- hsa-let-7b-5p
- hsa-let-7c-5p
- hsa-miR-135b-5p
- hsa-miR-21-5p
- hsa-miR-214-3p
- hsa-miR-223-3p
- hsa-miR-23a-3p
- hsa-miR-26b-5p
- hsa-miR-4668-5p
- hsa-miR-499a-3p
- hsa-miR-548ae-3p
- hsa-miR-548ah-3p
- hsa-miR-548aj-3p
- hsa-miR-548am-3p
- hsa-miR-548aq-3p
- hsa-miR-548j-3p
- hsa-miR-548x-3p
- hsa-miR-7844-5p
- hsa-miR-92a-3p
